homotypic cell-cell adhesion
Homo sapiens, Harmonizome dataset GO Biological Process Annotations 2023

The attachment of a cell to a second cell of the identical type via adhesion molecules. (Gene Ontology, GO_0034109)

Link: http://amigo.geneontology.org/amigo/term/GO_0034109
Set type: biological process
Association: gene-biological process associations from curated gene annotations
Measurement: association by literature curation

Genes (47):
- ACTB (actin beta)
- ACTG1 (actin gamma 1)
- ACTN1 (actinin alpha 1)
- CD99 (CD99 molecule (Xg blood group))
- CDHR2 (cadherin related family member 2)
- CDHR5 (cadherin related family member 5)
- CEACAM5 (CEA cell adhesion molecule 5)
- CLIC1 (CLIC family member 1)
- CSRP1 (cysteine and glycine rich protein 1)
- CXADR (CXADR cell adhesion molecule)
- DSC2 (desmocollin 2)
- FERMT3 (FERM domain containing kindlin 3)
- FGA (fibrinogen alpha chain)
- FGB (fibrinogen beta chain)
- FGG (fibrinogen gamma chain)
- FGL1 (fibrinogen like 1)
- FIBP (FGF1 intracellular binding protein)
- FLNA (filamin A)
- GATA1 (GATA binding protein 1)
- GNAS (GNAS complex locus)
- GP1BA (glycoprotein Ib platelet subunit alpha)
- HBB (hemoglobin subunit beta)
- HSPB1 (heat shock protein family B (small) member 1)
- ILK (integrin linked kinase)
- ITGB3 (integrin subunit beta 3)
- MEGF10 (multiple EGF like domains 10)
- MEGF11 (multiple EGF like domains 11)
- METAP1 (methionyl aminopeptidase 1)
- MYH9 (myosin heavy chain 9)
- MYL12A (myosin light chain 12A)
- MYL9 (myosin light chain 9)
- P2RY12 (purinergic receptor P2Y12)
- PDGFRA (platelet derived growth factor receptor alpha)
- PIK3CB (phosphatidylinositol-4,5-bisphosphate 3-kinase catalytic subunit beta)
- PIK3CG (phosphatidylinositol-4,5-bisphosphate 3-kinase catalytic subunit gamma)
- PLEK (pleckstrin)
- PLPP3 (phospholipid phosphatase 3)
- PPIA (peptidylprolyl isomerase A)
- RAP2B (RAP2B, member of RAS oncogene family)
- STXBP1 (syntaxin binding protein 1)
- STXBP3 (syntaxin binding protein 3)
- TJP2 (tight junction protein 2)
- TLN1 (talin 1)
- TYRO3 (TYRO3 protein tyrosine kinase)
- UBASH3B (ubiquitin associated and SH3 domain containing B)
- VCL (vinculin)
- XG (Xg glycoprotein (Xg blood group))
